Organism: Homo sapiens
Source: Harmonizome dataset GO Molecular Function Annotations 2023
Set type: molecular function
Association: gene-molecular function associations from curated gene annotations
Measurement: association by literature curation

Genes (46):
- ABL1 (ABL proto-oncogene 1, non-receptor tyrosine kinase)
- ABL2 (ABL proto-oncogene 2, non-receptor tyrosine kinase)
- BCAR3 (BCAR3 adaptor protein, NSP family member)
- CBLC (Cbl proto-oncogene C)
- CRK (CRK proto-oncogene, adaptor protein)
- CRKL (CRK like proto-oncogene, adaptor protein)
- FBXW7 (F-box and WD repeat domain containing 7)
- FGR (FGR proto-oncogene, Src family tyrosine kinase)
- GRAP (GRB2 related adaptor protein)
- GRAP2 (GRB2 related adaptor protein 2)
- GRB2 (growth factor receptor bound protein 2)
- HCK (HCK proto-oncogene, Src family tyrosine kinase)
- IRS1 (insulin receptor substrate 1)
- LCK (LCK proto-oncogene, Src family tyrosine kinase)
- LDLRAP1 (low density lipoprotein receptor adaptor protein 1)
- NCK2 (NCK adaptor protein 2)
- NEDD4 (NEDD4 E3 ubiquitin protein ligase)
- PFN1 (profilin 1)
- PIK3R1 (phosphoinositide-3-kinase regulatory subunit 1)
- PIK3R2 (phosphoinositide-3-kinase regulatory subunit 2)
- PIK3R3 (phosphoinositide-3-kinase regulatory subunit 3)
- PIN1 (peptidylprolyl cis/trans isomerase, NIMA-interacting 1)
- PLCG2 (phospholipase C gamma 2)
- PTPN11 (protein tyrosine phosphatase non-receptor type 11)
- PTPN3 (protein tyrosine phosphatase non-receptor type 3)
- PTPN5 (protein tyrosine phosphatase non-receptor type 5)
- PTPN6 (protein tyrosine phosphatase non-receptor type 6)
- RASA1 (RAS p21 protein activator 1)
- SAMSN1 (SAM domain, SH3 domain and nuclear localization signals 1)
- SH3BP2 (SH3 domain binding protein 2)
- SHB (SH2 domain containing adaptor protein B)
- SHC1 (SHC adaptor protein 1)
- SHC3 (SHC adaptor protein 3)
- SHD (Src homology 2 domain containing transforming protein D)
- SHE (Src homology 2 domain containing E)
- SHF (Src homology 2 domain containing F)
- SLA (Src like adaptor)
- SYK (spleen associated tyrosine kinase)
- UXT (ubiquitously expressed prefoldin like chaperone)
- VAV1 (vav guanine nucleotide exchange factor 1)
- VAV2 (vav guanine nucleotide exchange factor 2)
- YES1 (YES proto-oncogene 1, Src family tyrosine kinase)
- YWHAB (tyrosine 3-monooxygenase/tryptophan 5-monooxygenase activation protein beta)
- YWHAE (tyrosine 3-monooxygenase/tryptophan 5-monooxygenase activation protein epsilon)
- YWHAZ (tyrosine 3-monooxygenase/tryptophan 5-monooxygenase activation protein zeta)
- ZAP70 (zeta chain of T cell receptor associated protein kinase 70)

Gene list: protein phosphorylated amino acid binding
Interacting selectively and non-covalently with a phosphorylated amino acid residue within a protein. (Gene Ontology, GO_0045309)
Link: http://amigo.geneontology.org/amigo/term/GO:0045309
